# HLA-A

Organism: Homo sapiens
Source: Harmonizome dataset Pathway Commons Protein-Protein Interactions
Set type: interacting protein
Association: protein-protein associations from low-throughput or high-throughput protein-protein interaction data
Measurement: association by data aggregation

major histocompatibility complex, class I, A. HLA-A belongs to the HLA class I heavy chain paralogues. This class I molecule is a heterodimer consisting of a heavy chain and a light chain (beta-2 microglobulin). The heavy chain is anchored in the membrane. Class I molecules play a central role in the immune system by presenting peptides derived from the endoplasmic reticulum lumen. They are expressed in nearly all cells. The heavy chain is approximately 45 kDa and its gene contains 8 exons. Exon 1 encodes the leader peptide, exons 2 and 3 encode the alpha1 and alpha2 domains, which both bind the peptide, exon 4 encodes the alpha3 domain, exon 5 encodes the transmembrane region, and exons 6 and 7 encode the cytoplasmic tail. Polymorphisms within exon 2 and exon 3 are responsible for the peptide binding specificity of each class one molecule. Typing for these polymorphisms is routinely done for bone marrow and kidney transplantation. Hundreds of HLA-A alleles have been described. [provided by RefSeq, Jul 2008] (NCBI Entrez Gene Database, 3105)

Genes (572):
ABO, ACADVL, ACBD5, ACP1, ACSL3, ACSL5, ACTB, ACTG1, ACTN1, ACTN4, ACTR1A, ADAM10, ADAP1, ADD1, ADD3, AGPS, AGR2, AHNAK, AIFM1, AIP, AKR7A2, AKT1, ALDH1B1, ANO5, ANXA1,
ANXA11, ANXA2, ANXA4, ANXA6, ANXA7, AP1B1, AP1M2, AP2A1, AP2A2, AP2B1, AP2M1, AP2S1, AP3D1, AP3S1, APOB, APOL2, APP, ARCN1, ARF1, ARF3, ARF4, ARF5, ARF6, ARHGAP1, ARHGAP8,
ARHGEF10L, ARHGEF7, ARL1, ARMC8, ARPC3, ATM, ATP1A1, ATP1B3, ATP2A2, ATP2A3, ATP2B4, ATP5F1A, B2M, B3GAT3, BAG6, BAIAP2, BCAP31, BPNT1, BZW1, BZW2, CALR, CALU, CAMK2G, CAND1, CANX,
CAPZA1, CAPZB, CASC3, CD109, CD19, CD276, CD28, CD44, CD46, CD55, CD59, CD63, CD80, CD81, CD86, CD8A, CD9, CDC37, CDC42, CDC42BPB, CDCP1, CDH1, CDK1, CFL1, CHAF1B,
CHMP2A, CHMP4B, CKAP4, CLDN3, CLGN, CLIC1, CLINT1, CLTA, CLTC, CMSS1, CNN2, CNOT9, COBLL1, COL17A1, COLGALT1, COPA, COPB1, COPB2, COPG1, COPG2, COPZ1, COX4I1, CPM, CPNE1, CPT1A,
CSE1L, CSK, CSPG4, CST4, CSTA, CTNNA1, CTNNA2, CTNNB1, CTNND1, CUL3, CYFIP1, CYTH1, CYTH2, CYTH3, DAAM1, DAG1, DBR1, DDX6, DERL1, DIAPH1, DNAJA1, DNAJB11, DNAJC3, DNM2, DOCK1,
DOCK5, DRG1, DSC3, DSG2, DSTN, DTYMK, DUSP23, DYNC1H1, DYNC1I2, DYNC1LI1, DYNC1LI2, ECPAS, EDEM3, EFEMP1, EFHD1, EGFR, EHD1, EHD4, EIF3M, EML4, ENG, ENO1, EPB41, EPB41L1, EPB41L2,
EPCAM, ERAP1, ERBB2, ERBB3, ERLEC1, ERP44, ESYT1, ETHE1, EVL, EZR, FAM133B, FANCI, FAR2, FASN, FCHO2, FDFT1, FEN1, FLNA, FLNB, FLNC, FLOT1, FNTA, FOLR1, FUT8, G3BP1,
G3BP2, G6PD, GALK1, GANAB, GAPDH, GBE1, GCN1, GET3, GET4, GNAI2, GNAS, GNPAT, GPA33, GRAP2, GRB2, GRB7, GSTT1, GUCD1, H1-10, H2AC1, H3C2, HADHA, HADHB, HLA-B, HLA-C,
HLA-DRB1, HLA-G, HLA-H, HNRNPH1, HNRNPH2, HSD17B4, HSDL2, HSP90AA1, HSP90AB1, HSP90B1, HSPA13, HSPA2, HSPA5, HSPA6, HSPA7, HSPA8, HSPA9, HSPB1, HSPH1, HYOU1, IFIT5, IGF2BP2, IGLL1, IGSF8, IL2,
IL2RA, IL2RB, IL2RG, ILF3, IPO7, IQGAP1, IQGAP2, ITGA2, ITGA3, ITGA4, ITGA5, ITGA6, ITGAV, ITGB1, ITGB2, ITGB4, ITGB5, ITM2B, IWS1, JCHAIN, JUN, KIF5A, KIF5B, KIR3DL2, KPNB1,
KRAS, L1CAM, LAMP1, LAT, LBR, LCP2, LDHA, LDLR, LGALS3, LGALS4, LILRB1, LIMS1, LLGL2, LMAN1, LPCAT2, LRPPRC, LRRC57, LRRC59, LRRFIP1, LSM12, MAGEA1, MAGEA4, MAGED2, MAGT1, MAP4,
MAPK1, MAPRE1, MARCKS, MARCKSL1, MASP1, MCAM, MCRIP2, MEOX2, MET, MICOS13, MIF, MME, MMS19, MOGS, MPZL1, MRPS14, MRPS17, MRPS23, MRPS27, MRPS28, MSN, MUC13, MX1, MYH14, MYH9,
MYL12A, MYL12B, MYL6, MYL6B, MYO18A, MYO1A, MYO1D, MYO1E, NAA15, NACA, NAP1L4, NEDD8, NELL1, NIPSNAP1, NIPSNAP2, NOP9, NPM1, NSDHL, NSF, NTPCR, NUDC, NUDT4, P4HB, PAG1, PDCD10,
PDIA3, PDIA5, PDIA6, PDS5A, PDZD8, PFKL, PFKM, PFKP, PGAM1, PHACTR4, PHB1, PHGDH, PHLDA1, PHLDB1, PIGS, PIK3CA, PIK3CB, PIK3R1, PIK3R2, PIK3R3, PIP, PITPNB, PKM, PKN2, PLA2G4A,
PLCB3, PLEC, PLEK2, PLLP, PLS1, PLXNB2, PON2, POTEE, PPFIA3, PPP1CA, PRKACA, PRKCQ, PRKCSH, PRKDC, PROCR, PRRC1, PSMA1, PSMB6, PSMD2, PTCD3, PTGES2, PTGFRN, PTPN6, PTPN9, PTPRD,
PTPRF, PTTG1IP, RAB10, RAB11A, RAB12, RAB14, RAB15, RAB1A, RAB21, RAB5A, RAB5B, RAB5C, RAB6A, RAB7A, RAB8A, RABL6, RAC1, RAC2, RACK1, RAE1, RALA, RALB, RAN, RANBP1, RANGAP1,
RBM25, RCN2, RDX, REPS1, RHEB, RHOB, RHOC, RHOG, RNF126, RPL17, RPN1, RPN2, RPRD1B, RPS15, RPS26P11, RRAS, RSU1, S100A10, S100A9, SAMHD1, SAR1A, SAR1B, SARNP, SCCPDH, SCP2,
SDCBP, SDF2, SDF2L1, SDF4, SEC22B, SEC61A1, SEH1L, SEL1L, SEPTIN11, SEPTIN2, SEPTIN7, SEPTIN9, SERAC1, SERPINB4, SERPINH1, SFN, SFPQ, SFXN1, SGPL1, SHC1, SLC1A5, SLC25A1, SLC25A11, SLC25A24, SLC25A3,
SLC25A5, SLC2A1, SLC2A14, SLC2A3, SLC3A2, SLC44A1, SLC7A1, SLC7A5, SLK, SLX9, SMC2, SNAPIN, SNX2, SNX5, SORBS1, SPRR1A, SPTAN1, SPTBN1, SQOR, SRC, SRP14, SRP54, SRP68, SRP72, SRP9,
SRPK1, SSR1, SSR4, SSRP1, STARD10, STAT3, STX3, STX7, STXBP5, SUMF2, SUMO1, SUN1, SUSD1, SYNGR2, SYVN1, TAB2, TAGLN2, TAP1, TAP2, TAPBP, TBC1D4, TFRC, TLN1, TMEM109, TMEM33,
TMEM43, TMOD2, TMOD3, TOMM34, TOMM70, TOR1A, TOR1AIP2, TPD52, TPD52L2, TPM3, TRAM1, TRAPPC3, TRIM28, TSPAN14, TSPAN8, TSPAN9, TTC39B, TUBA4A, TUFM, TXNDC5, UBC, UBE2J1, UBE2N, UBQLN2, UCK2,
UGGT1, UGGT2, VAV1, VCP, VDAC1, VDAC2, VPS13A, VPS4B, VPS51, VSNL1, VTA1, VTN, WASF2, WASHC2C, WASHC3, WASHC4, XPO1, XPO7, XRN2, YTHDF1, ZC3H15, ZDHHC17

Link: http://www.ncbi.nlm.nih.gov/gene/3105
